# fatty acid elongation, unsaturated fatty acid (GO:0019368)

Organism: Drosophila melanogaster
Source: FlyEnrichr library GO Biological Process 2018
Set type: genes annotated to a Gene Ontology biological process

Genes (20):
- CG30008 (uncharacterized protein)
- Baldspot (baldspot)
- CG8534 (uncharacterized protein)
- Elovl7 (ELOVL fatty acid elongase 7)
- Elo68alpha (Elongase 68alpha)
- CG5326 (uncharacterized protein)
- CG9458 (uncharacterized protein)
- CG31522 (uncharacterized protein)
- CG31141 (uncharacterized protein)
- CG6660 (uncharacterized protein)
- Elo68beta (Elongase 68beta)
- CG31523 (uncharacterized protein)
- bond (james bond)
- CG16904 (uncharacterized protein)
- CG18609 (uncharacterized protein)
- sit (stuck in traffic)
- eloF (elongase F)
- CG33110 (uncharacterized protein)
- CG9459 (uncharacterized protein)
- CG17821 (uncharacterized protein)
